Esrra
Mus musculus, miEAA, TransmiR Transcription factors precursor

microRNAs (19):
- mmu-let-7g
- mmu-mir-101c
- mmu-mir-124-1
- mmu-mir-124-3
- mmu-mir-1291
- mmu-mir-1894
- mmu-mir-3078
- mmu-mir-3094
- mmu-mir-30c-1
- mmu-mir-30e
- mmu-mir-6236
- mmu-mir-6371
- mmu-mir-677
- mmu-mir-6905
- mmu-mir-6910
- mmu-mir-6930
- mmu-mir-6990
- mmu-mir-7015
- mmu-mir-7675
